# PMC6754917-4202563.f1.docx-0-PPARG PPARG

Organism: Homo sapiens
Source: Enrichr library Rummagene transcription factors
Set type: gene sets mined from supplementary tables of open-access papers
Resource: https://rummagene.com/

Genes (24):
PPARGC1A, PPP1CA, PPP1CB, PPP1CC, PRKAA1, PRKAA2, PRKACA, PRKCA, PRKCB, PRKCD, PRKCE, PRKCG, PRKCH, PRKCQ, PRKD1, PRSS1, PRSS2, PRSS3, PRSS3P2, PRTN3, PTGDR, PTGER1, PTGER2, PTGIR

Study: PMC6754917
